Organism: Rattus norvegicus
Source: Rat Genome Database disease ontology annotations
Evidence codes: ISO sequence orthology

Genes annotated directly (1):
- Met (MET proto-oncogene, receptor tyrosine kinase): ISO from CTD; ISO from ClinVar PMID:10327054 | susceptibility, ISO from OMIM

Disease: Osteofibrous Dysplasia
Identifier: DOID:9002127
Synonyms: bowing of tibia with pseudarthrosis and pectus excavatum; OFD; OSFD
Parent terms: is a bone development disease; is a Funnel Chest; is a Pseudarthrosis; is a Lower Extremity Deformities, Congenital
